RPS6KA2 (ribosomal protein S6 kinase A2)
Homo sapiens, KEA3, PIPs library

Content: binding partners predicted by PIPs

Interacting proteins (96):
- HSPB8 (heat shock protein family B (small) member 8)
- BCL2 (BCL2 apoptosis regulator)
- HIF1A (hypoxia inducible factor 1 subunit alpha)
- TAL2 (TAL bHLH transcription factor 2)
- IRS1 (insulin receptor substrate 1)
- DUSP1 (dual specificity phosphatase 1)
- MAP2K3 (mitogen-activated protein kinase kinase 3)
- MAPT (microtubule associated protein tau)
- DUSP10 (dual specificity phosphatase 10)
- JUN (Jun proto-oncogene, AP-1 transcription factor subunit)
- BRAF (B-Raf proto-oncogene, serine/threonine kinase)
- PRKCE (protein kinase C epsilon)
- NR4A2 (nuclear receptor subfamily 4 group A member 2)
- DUSP3 (dual specificity phosphatase 3)
- TUBB (tubulin beta class I)
- MAP2K2 (mitogen-activated protein kinase kinase 2)
- CD44 (CD44 molecule (IN blood group))
- ARHGEF1 (Rho guanine nucleotide exchange factor 1)
- TCF3 (transcription factor 3)
- PDGFRB (platelet derived growth factor receptor beta)
- PTPN7 (protein tyrosine phosphatase non-receptor type 7)
- GJA1 (gap junction protein alpha 1)
- C1QBP (complement C1q binding protein)
- ARAF (A-Raf proto-oncogene, serine/threonine kinase)
- LCK (LCK proto-oncogene, Src family tyrosine kinase)
- DUSP4 (dual specificity phosphatase 4)
- SPTBN1 (spectrin beta, non-erythrocytic 1)
- LYN (LYN proto-oncogene, Src family tyrosine kinase)
- ATP1A1 (ATPase Na+/K+ transporting subunit alpha 1)
- RPS6KA4 (ribosomal protein S6 kinase A4)
- DAPK1 (death associated protein kinase 1)
- ZAP70 (zeta chain of T cell receptor associated protein kinase 70)
- RAB4A (RAB4A, member RAS oncogene family)
- PTPRA (protein tyrosine phosphatase receptor type A)
- CEBPB (CCAAT enhancer binding protein beta)
- IRAK1 (interleukin 1 receptor associated kinase 1)
- MAP2K1 (mitogen-activated protein kinase kinase 1)
- NGFR (nerve growth factor receptor)
- GAB1 (GRB2 associated binding protein 1)
- CASP9 (caspase 9)
- PEA15 (proliferation and apoptosis adaptor protein 15)
- DUSP16 (dual specificity phosphatase 16)
- ELK1 (ETS transcription factor ELK1)
- PTPRC (protein tyrosine phosphatase receptor type C)
- NFIA (nuclear factor I A)
- SYK (spleen associated tyrosine kinase)
- SORBS3 (sorbin and SH3 domain containing 3)
- MKNK1 (MAPK interacting serine/threonine kinase 1)
- JUND (JunD proto-oncogene, AP-1 transcription factor subunit)
- UBTF (upstream binding transcription factor)
- PTPRE (protein tyrosine phosphatase receptor type E)
- STAT3 (signal transducer and activator of transcription 3)
- STMN1 (stathmin 1)
- SMAD2 (SMAD family member 2)
- MGMT (O-6-methylguanine-DNA methyltransferase)
- CSF1R (colony stimulating factor 1 receptor)
- EPOR (erythropoietin receptor)
- RPS6KA3 (ribosomal protein S6 kinase A3)
- MINK1 (misshapen like kinase 1)
- MAPK8 (mitogen-activated protein kinase 8)
- PPARA (peroxisome proliferator activated receptor alpha)
- MAP3K14 (mitogen-activated protein kinase kinase kinase 14)
- FKBP1A (FKBP prolyl isomerase 1A)
- KRT8 (keratin 8)
- PDPK1 (3-phosphoinositide dependent protein kinase 1)
- AMPH (amphiphysin)
- RAVER1 (ribonucleoprotein, PTB binding 1)
- GRK2 (G protein-coupled receptor kinase 2)
- TOB1 (transducer of ERBB2, 1)
- MRE11 (MRE11 double strand break repair nuclease)
- DUSP6 (dual specificity phosphatase 6)
- PTPN11 (protein tyrosine phosphatase non-receptor type 11)
- OSBPL6 (oxysterol binding protein like 6)
- HDAC4 (histone deacetylase 4)
- RPS6KA5 (ribosomal protein S6 kinase A5)
- TOP2B (DNA topoisomerase II beta)
- TAL1 (TAL bHLH transcription factor 1, erythroid differentiation factor)
- ESR1 (estrogen receptor 1)
- NFASC (neurofascin)
- PRKCZ (protein kinase C zeta)
- PTPRR (protein tyrosine phosphatase receptor type R)
- STAT5A (signal transducer and activator of transcription 5A)
- PLCB1 (phospholipase C beta 1)
- ETS1 (ETS proto-oncogene 1, transcription factor)
- RPS6KA1 (ribosomal protein S6 kinase A1)
- RAF1 (Raf-1 proto-oncogene, serine/threonine kinase)
- TP53 (tumor protein p53)
- TH (tyrosine hydroxylase)
- STMN2 (stathmin 2)
- DUSP2 (dual specificity phosphatase 2)
- MAPK3 (mitogen-activated protein kinase 3)
- SNCG (synuclein gamma)
- ADAM33 (ADAM metallopeptidase domain 33)
- BTG1 (BTG anti-proliferation factor 1)
- HSF1 (heat shock transcription factor 1)
- EEF1B2 (eukaryotic translation elongation factor 1 beta 2)
